Organism: Homo sapiens
Source: Enrichr library Rummagene signatures
Set type: gene sets mined from supplementary tables of open-access papers
Resource: https://rummagene.com/

Labelled up (1451):
RNF183, POLE2, PPAN, ANKRD23, AKR1C3, SHCBP1, TXLNG, RTKN, UBE3D, IARS1, SLC4A5, NME2P1, AREG, GZMB, CMSS1, CCL20, MAD2L1, SLC26A9, ORC6, UNC5CL, DLX3, UBE2S, SPIN4, LRRC37B, DNAAF4,
CCDC74A, POLR1C, BICDL1, PARPBP, MAGEA10, SP6, LRRC37A, MMP10, WDR90, EXOSC8, CCND1, NOL6, CYP39A1, CDH3, DGAT2, PSRC1, E2F1, UCN2, RRM2, RHBDF2, KCNJ14, GRAMD1A, SHH, CHPF, LY6G6C,
MAD2L2, POU5F1B, TRAF5, PIMREG, DLGAP5, EME1, SOX14, NKD1, CDK4, KRT6C, TCFL5, ANLN, SLC25A27, NUP210, HEPHL1, CACNA1D, TMPRSS13, FANCI, CFAP92, GINS1, TMPRSS3, RAE1, STRA6, DTNB, FAM156B,
SERPINB5, BRSK2, BAAT, HGH1, NAP1L1, MMS22L, SLAMF9, NCAPG, CORIN, CDC6, DDX27, CPN1, KIF24, TTLL4, RDM1, GTF2IRD1, IGFL3, TEX30, PALD1, NOLC1, CLCN5, GOLT1A, MST1L, PLK1, WNT3,
JAG2, INHBE, ADAMTSL2, NR2C2AP, SPRR2G, RPP40, LRRC8E, PDCD5, SPRR2D, CPNE9, SRMS, DCAF13, NELFCD, SGO2, S100A5, TBX4, HSF4, NUF2, FZD3, PKMYT1, LBP, S100A11, ADAMTS12, PDPN, TDO2,
CCL24, SEC14L4, LTB4R, KPNA2, YDJC, MSX2, PROX1, TAFA5, CAD, TMEM255B, DIAPH3, CLDN1, PRDM12, WDR3, HMMR, IGFL4, DDX11L8, KRT6A, MDFI, FOXD4L1, EDNRA, RHEBL1, WNT11, PMAIP1, RELL2,
NUP62CL, BIRC5, FOXD1, RAD51AP2, CARD14, CFAP45, TRIM59, IFITM1, ICA1, GALNT6, DNTTIP1, ZBTB12, PHKA1, FOXQ1, COL7A1, WNT7B, PITX1, AQP9, TAS2R38, TMEM132A, PLAAT3, WFDC10B, RTEL1, CCDC86, SEC14L2,
RAD54B, MTHFD1L, MAGEA12, SALL4, MMP7, ABCC1, CACNG4, IL1A, MMP11, LAIR1, E2F7, CADPS, TNNI3, LCN2, INHBA, ALOXE3, LGR5, SPHK1, PLA2G3, SLC29A1, TIGD4, WDR77, FMNL2, RAET1E, ELF5,
MAPK15, EPHA1, INPP5D, PLPP4, GPR143, DKC1, SFTA2, IBSP, SLC25A32, CARMIL3, RUMY1, GPR84, UPK1A, GTPBP4, APCDD1, SSC4D, GJB5, PERM1, PHLDA2, SLC22A3, KIFC2, DLX4, EVA1A, SLCO5A1, FASN,
NXPH1, CALML3, PADI3, NOD2, KRT23, CCN6, EPHB1, OSBPL3, CENPW, PLAC1, MPP3, CYP2S1, AXIN2, RCOR2, TAF1A, KIF18A, MIF, CENPI, LAS1L, MSI2, REM2, SLC12A8, SAA2, ERCC6L, RBBP8NL,
PLEKHG4, ADAMTSL5, PPEF1, SPP1, LCN12, MRGBP, GARIN5A, DNAH5, P3H1, EIF5A2, GDPD5, CENPP, TCF7, STIL, CAMKV, NPM2, SPRR2F, DDIT4, MYCN, TRMT1, ADAMTS2, MFSD2B, HTRA4, HAPLN3, KLK6,
COL4A1, ENGASE, SPON2, MSH5, GOLGA7B, REEP6, MSLN, UCN, CIT, TONSL, ANKRD13B, SLC1A5, CEP72, GNB1L, KHDC4, HELZ2, CFAP157, MKI67, H1-5, CBX3, MYBL2, EPHB4, EZH2, NMB, TOMM34,
CDC25B, APLN, KLRG2, GPR180, GSDMC, HTR1D, PDCD2L, TMEM270, F7, CXCL11, PLAGL2, SLC22A15, IRAK2, SPRR2B, TGDS, KCNN4, XKRX, CLCN1, JADE3, C2, S100A3, SYT7, BTBD16, LRRC43, KIF14,
ASIC1, MND1, TRAIP, UTP14A, CCDC34, GRIN2B, TEAD4, CKS2, BYSL, THBS2, CIBAR1, MFSD12, MAT1A, SPATA33, ITGA11, FGFRL1, LMNB2, SOX9, CHD7, B4GALNT4, NT5DC2, MAGEA4, CDC25A, KLK8, HM13,
SUV39H2, ACAN, DDX10, VARS1, ROBO2, RASL10B, NPSR1, CSE1L, MFAP2, NPFFR1, NCAPD3, CHEK1, RCN1, AMPD2, ADCY3, PHGDH, SLC6A1, TRIM72, COL27A1, PLAU, KCNH8, TLX1, CCNA2, CCT6A, GGCT,
CXCL1, EPHB3, MTBP, KISS1, AKR1C4, CBY2, FAM241B, PALM3, ASCL2, TMPRSS5, SLC2A12, SLC52A2, NME1-NME2, REG1A, BOP1, SLC12A2, CENPN, RNFT2, ITGA2, CHI3L1, LRP8, HECW1, HCAR3, LRRC15, AMELY,
BMP7, SMYD5, TMED7-TICAM2, CXCL3, KCNJ11, ZP3, PODXL2, SAA4, GJB3, RUMY4, KIF11, MAGEA11, KIAA1549L, RNF39, PPAT, TFAP2A, GABRE, TACC3, GRM8, CDC7, NPM1, CNN2, TFAP4, CEP83, LZTS1,
CMTM7, GJA3, PPBP, PAH, AP1S3, RFC4, PDRG1, CLSPN, FNDC11, TNNT2, TNNC1, PDZD7, CHAF1B, ESPL1, AZGP1, SPATA25, VWA2, CEL, ATP6V1C2, PRKCG, TSACC, KRT75, VCAN, DTL, FRMD5,
CELSR1, ZSWIM4, CHSY3, CDC25C, HSP90AB1, KIF20A, INTS13, HAUS6, MMP8, ONECUT2, KIF18B, PAX9, ASPM, TTYH3, DNAJC2, LOXL2, HKDC1, LY6E, FGF18, WDR43, RNASEH2A, GPT2, PDCD11, PAFAH1B3, SERPINB2,
SMTNL2, SOX4, RHPN1, POU5F1, TMEM74B, ANGPT2, F12, ADGRG1, TRIB3, TTI1, CYP4X1, BAMBI, NEK2, CENPF, CCNB1, CYP2D7, COL5A1, RPS21, WNT8B, PLXNA1, CBX2, BFSP1, AQP5, CDCA2, PRR7,
AADAC, XPO5, EIF3B, AMELX, AKAP4, DMRT3, DMRTA2, MEST, KLK11, KLHL29, FXYD4, DNAAF3, RPL36A, SLC4A8, PROSER1, CA9, PRSS1, KIFC1, DDX56, GTSE1, IZUMO2, CDC45, KRT15, DCUN1D5, HYAL3,
CDT1, PRKDC, VTCN1, EEF1E1, SLC4A11, TRAP1, RIPPLY3, ARHGAP8, PPAN-P2RY11, IL24, CCDC148, ZNF469, PMFBP1, HCAR2, RUMY3, TH, SLC52A1, ATAD3A, PABPC1L, HECW2, IL20RA, LY6G6F, SAPCD2, NEIL3, BUB1,
MCM8, EFNA3, WDHD1, GPC2, OTX1, AURKA, LIF, THUMPD2, CTSL, SHMT2, SLC5A6, DNAAF11, VGLL1, HELLS, CST6, TFR2, ADAM12, BRIP1, TOP2A, SLC7A5, PACC1, POP1, ACTR3B, CKAP2L, AQP6,
CDCA5, RGS16, PCSK9, NCAPG2, AMBP, SERPINE1, PLS3, CDCA8, TNS4, BMAL2, PADI1, BGN, RRS1, COL22A1, CXCL6, PPP2R3B, SH2D5, S100A2, SPATA17, NAT9, WDR4, KCNJ15, TBC1D16, PTP4A3, NAA25,
PPIL1, ECT2, EXO1, STC1, UPK2, ARMC2, NKD2, KRT7, MAGEA2, ARID3A, SLC7A1, TMED7, DUSP9, TNFRSF11B, ARHGEF38, EPYC, PHLDA1, E2F3, SH3TC2, CCDC198, NANOS3, HSPH1, UGGT2, ASB9, IL17A,
ERP27, NOB1, DIO2, TG, CBARP, TNFRSF10A, PSORS1C2, ZNF473, GBX2, LDLRAD3, ABCC2, RPL22L1, PNPT1, PRMT3, RRP1, ACBD7, TLCD3A, SKA1, LYAR, MAGEA6, NOP16, SLC34A3, MEGF6, PBX4, EPOP,
SYT12, RCL1, SLC13A3, DLL3, SLC35D3, PFDN4, DDX11, LRRC36, NR0B2, NFE2L3, GINS4, SPRR1A, HES6, KIFC3, FOXD4L5, URB2, FAP, AEN, KRT80, CPNE1, DOK7, GTF2F2, CLDN16, CTPS1, STK31,
SRM, HMGA1, C2CD4B, POLR1A, SPTBN2, TMEM41A, MMP14, NECTIN4, ATP6V1E2, SERPINB7, GRAMD2A, DSG3, NAA16, YY2, COL8A1, MUC6, LY6D, SPDL1, SNTB1, RECQL4, IL17C, SFXN3, KAT2A, IRX5, MEX3A,
SHB, SSB, IMPDH1, ANKZF1, AHCY, EPHX4, NIFK, ANXA9, CTHRC1, PPP1R13L, EVPL, WDR74, SLC38A5, CLEC5A, NOX4, PLOD3, SYT8, FOXD4, NEK5, SPATA6L, F2, PSMC3IP, FANCD2, MCM10, HROB,
APOC2, GSDMA, NKRF, OXTR, LARGE2, PRR19, HS6ST2, BMP4, TRPV4, LY6G6D, CFAP263, OTUB2, RPS6KL1, CYSRT1, REG3G, KIF23, HAUS5, SSTR5, NME2, DSCC1, CEBPB, BLM, DEPDC1B, KLK10, SLC6A14,
TMEM161A, LIPG, NOTCH3, CBX4, RAD54L, CCDC74B, REG1B, DKK4, DDX31, H2AC25, PRDM13, MC1R, LYPD3, PUS7, ISM2, ATXN7L2, BICD1, CPXM1, FCHO1, CCL26, FABP6, ALDH3B2, THY1, WNT5A, SIM2,
RBM28, DPF1, MAGEA2B, P4HA3, MCM2, KLK7, SPC25, CCDC18, GAS2, IFITM3, OLFML2B, AKR1C2, MELTF, CPA4, POLR3G, ARMC10, FAM156A, KRTAP5-4, ALKAL1, MAGEA1, WFDC10A, URB1, INHBB, GRPEL2, ETV4,
PODNL1, FIGNL1, HJURP, XRCC2, MCM4, RFC3, PIF1, TM4SF19, MRPS17, KNSTRN, VSIG8, SLCO1B3, COXFA4L2, AKNAD1, SLCO4A1, SLC6A6, RCC1, NXT1, MMP3, ZNF251, MSX1, GPR3, SLC9A7, PDX1, TMEM67,
MYH4, STC2, IGF2BP1, TAF1D, WDR62, ZDHHC9, TESC, SBSN, ATG9B, PASK, IL23A, CLDN18, MS4A15, NOP56, RAET1G, FGF20, FJX1, MTHFD2, HSPE1, SERPINF2, TNNT1, CGREF1, REG3A, RRP12, CYP26A1,
LRRC37A2, EBPL, FBXO41, TNFRSF10B, GZMH, SAMD10, SLC17A9, MAGEA8, PTRH1, SLC6A20, CDH11, SACK1A, GPR4, DNASE1, ASGR1, BHLHE40, BRCA1, CDCA4, MYOM3, VEGFA, RNF182, TGS1, MMP1, DONSON, OLR1,
IQGAP3, MMP9, CHCHD6, DNAH2, PRR11, GJC3, RAET1L, TOP1MT, HILPDA, CPNE7, VGF, CDK2, IGF2BP3, DNA2, SLCO1B7, ARHGAP11A, CEMIP, TIMELESS, ZC3HAV1L, CEP250, CCR8, OVGP1, CPLX1, ARHGAP39, MMP13,
ORM1, DUSP15, DNASE1L2, C2CD4A, EPHX3, PCMTD2, FXYD5, KIF21B, SOX1, ZIC2, TYRO3, KCNK9, TBX15, KIF12, CCNO, MELK, RUNX1, GTF3A, KIF15, DDN, PPRC1, ORM2, PRC1, LHFPL7, UTP4,
ZNF367, ADAMTS14, POLR1D, DDX12P, WT1, IGFL2, SPINDOC, HEATR1, SIX2, IRX3, TIMP1, KIF26B, CBFB, CYP2D6, KCNH4, RSL1D1, SPRR3, NUDCD1, STPG4, GRHL3, LMTK3, ACTL10, NLE1, KRT6B, NAT10,
GABRP, TTC9, MYBPHL, RIPPLY1, WDR27, CILP2, NXF2, KIF20B, GRM2, TEX10, ATP11A, AJUBA, UHRF1, AMH, KRT83, SLC7A11, CHST4, CALCA, MCEMP1, HCAR1, EIF2S2, STRIP2, GRHL1, RP1L1, SBK1,
ZNF593, CCNB1IP1, CFB, NFXL1, PCDHGA1, UTP14C, UTP20, LEMD1, PALM2AKAP2, RNF43, PNO1, PPA1, CYP24A1, NOP2, DNMT3B, CFAP20DC, RRP9, NOP58, RHCG, PCNX2, DUS4L, TNFSF11, EIF4EBP1, TRIM29, ULBP3,
PUS1, PLEKHS1, METTL1, F2RL2, SPARC, CCDC183, DHRS2, UBD, PIERCE1, WDR12, CDK1, NOC3L, CFAP74, PSAT1, RDH12, E2F5, GAD1, GABRD, NXPH4, PSPH, KCTD14, SGIP1, DMBX1, CCDC78, EN2,
CNIH3, LRRC37A3, TROAP, ZNF280C, CDKN3, HSPD1, SMOX, ABCA12, SIX1, MCTS2, DDX21, MAGEA9B, COL5A3, CTU2, DUOXA2, TMEM63A, DHCR7, AGAP3, CCDC150, TMEM198, ZNF239, MTERF3, COL5A2, COL12A1, PIWIL1,
PRSS33, FAM131C, PLEKHN1, CHAC1, RUMY2, DRD2, ZGRF1, AUNIP, PTTG1, QTGAL, ENC1, ABCE1, DBF4, ASNS, SRCIN1, LGALS7B, CTSV, SULT2B1, DUSP4, SFRP4, EVX1, GRPR, TNFRSF10C, WDR75, GNG4,
NCAPH, PRSS3P2, SPNS2, RDH16, BEST3, PTTG3P, PTK7, GDF15, CYP2W1, ECE2, PERP, GRB7, FOXA2, FERMT1, RBL1, ACSL6, RUVBL1, SULF1, RPF2, PRELID3A, PGC, FKBP10, EXOSC5, DACH1, KIAA1549,
TNFRSF10D, PFDN2, MATN3, OTUD6B, CKAP2, RFX8, HSP90AB3P, KREMEN2, CKMT2, MRPL17, ATAD5, DLEU7, PPM1N, GJB4, ARHGEF39, HOMER1, PAQR4, SPOCD1, FOXD4L6, SPNS3, FGF19, TUBB3, CSMD2, RANBP17, H1-4,
NPM3, MME, SLCO1B1, PACSIN3, CXCL2, NKX2-1, CDKN2A, MACC1, SERPINH1, ATIC, KCP, DSG1, KIF2C, TWIST1, CLDN14, NEUROG2, FTSJ1, CDC20, LAIR2, SLC39A10, RIPK2, CD44, DNAH14, FOSL1, R3HDML,
MMP12, NKPD1, ZMYND19, CSF3, DLX5, POLR1B, CBX8, LBX2, SLC38A3, SERPINA7, CIP2A, NUSAP1, SCD, FGFR4, RASSF10, ZNF697, TTK, TREM1, RAB36, AGT, POU4F1, ZC3H8, ALKBH2, GTPBP3, ITGBL1,
GPATCH4, NXF2B, SHISA2, CXCL5, ARHGEF19, VASH2, RAD18, HOGA1, GRP, SERPINE2, TGIF2, TXNRD3, EREG, RACGAP1, POGLUT2, CEP55, TPX2, BRIX1, PILRB, MAGEA3, NMU, CPAP, SP8, POLD2, IER3,
PNPLA3, CCNF, PGF, TGFBI, FEZF1, IL1RN, TSPO2, SP5, SLC7A6, GLS2, FAM3B, TSPEAR, TBX20, DCSTAMP, AKR1C1, PMEPA1, ZNF692, DLX6, COL10A1, VSNL1, CCNE1, SPACA3, MORC4, DKK1, ODAM,
DSN1, COMP, CENPE, XIRP1, CMTM8, GPR19, BIRC7, KLC3, COL11A1, DSG4, GRINA, SQLE, CFAP251, CLDN2, COL1A2, NUFIP1, CENPA, NPW, KNTC1, CXCL17, SLC3A2, EGR4, CDR2L, CLDN9, BUB1B,
COL1A1, SERPIND1, HOXC11, ADAMTS4, TBC1D31, KLHL31, NEBL, ASPHD1, PRDX4, TMEM97, WDR72, TARBP1, SNAI1, DUSP10, IER5L, DDX55, ULBP1, TSEN2, RPGRIP1L, DPEP1, XPOT, ATAD3C, LGR6, SGO1, TP73,
FOXS1, TRIP13, SLC9A5, DEFA5, CSF2, STX1A, NPC1L1, CENPH, DDIAS, WDR97, PRSS22, CITED1, PYCR1, SKA3, TEX19, FOXD4L4, ANXA3, FOXM1, LGALS7, ENTR1, TACSTD2, SPRR2E, PKP1, CAPN12, FUT1,
CXCL10, FOLR1, SAA1, PRSS3, NUCLEOLIN, NME1, PGGHG, GRIN2D, UPF3B, CDCA3, NOTUM, CENPK, LRRC46, ADAT2, SMCO2, SIX4, CCN4, TTC16, NEB, POLQ, TMEM158, DUSP2, ZIC5, FOXD4L3, CHTF18,
KLHL35, MZT1, SPAG5, MET, SLC2A1, FADS1, NANP, AGO2, NODAL, PITX2, CDCA7, QSOX2, ADAMTS6, UNC93A, SHROOM4, DBNDD1, RAD51AP1, CELSR3, TEDC2, MATCAP2, MINAR1, ALDH4A1, BEAN1, GCSH, XPO4,
PALB2, SLC11A1, CYP27B1, GPSM2, SPRR1B, DUSP14, SACK1H, PAICS, PUM3, TGIF1, SINHCAF, SEC16B, FANCB, TICRR, POLR1G, LPO, RAB15, PPM1H, PLK4, UBE2T, KIF4A, CLBA1, ELFN1, GNL3, JPH1,
MCM3, CCDC138, COL9A3, MAGEA9, TRPM2, EGFL6, RP1, HABP2, FANCA, LAPTM4B, ESM1, IFITM2, SRPX2, EDAR, WNT2, ATAD3B, FGB, TCP11, NBEAL2, UBE2C, ATAD2, RNF32, SLC35E4, KRT17, TNFRSF12A,
MYADML2, LRRN4, SLC28A3, KLHL17, RTKN2, FOXP3, ARHGAP33, SPRY4, SPTBN5, MTFR2, BRCA2, SULT1C2, KLK12, TCOF1, DHX34, FAM53A, MROH6, TNFSF9, LRP11, ULBP2, HASPIN, ZNRF3, IL11, TNFSF15, OSM,
IPO4, SORD, MINDY4, KRT16, TM4SF1, PYCR3, DSC3, FGA, GINS2, SPRR2A, AURKB, FAM89A, MLXIPL, MST1, PTTG2, MCM7, ARFGAP1, CATSPERQ, KIF4B, LEF1, HAGHL, TKT, ITGB8, HOXB8, PRSS2,
CLCN4

Gene set: PMC6525936-2829798.f3.xlsx-1579 Up-Regulated Genes-Gene
Study: PMC6525936
